# hsa-miR-610

Organism: Homo sapiens
Source: Harmonizome dataset TargetScan Predicted Nonconserved microRNA Targets
Set type: microRNA
Association: target gene-microRNA associations predicted using nonconserved miRNA seed sequences
Measurement: association by computational motif search

microRNA 610. microRNAs (miRNAs) are short (20-24 nt) non-coding RNAs that are involved in post-transcriptional regulation of gene expression in multicellular organisms by affecting both the stability and translation of mRNAs. miRNAs are transcribed by RNA polymerase II as part of capped and polyadenylated primary transcripts (pri-miRNAs) that can be either protein-coding or non-coding. The primary transcript is cleaved by the Drosha ribonuclease III enzyme to produce an approximately 70-nt stem-loop precursor miRNA (pre-miRNA), which is further cleaved by the cytoplasmic Dicer ribonuclease to generate the mature miRNA and antisense miRNA star (miRNA*) products. The mature miRNA is incorporated into a RNA-induced silencing complex (RISC), which recognizes target mRNAs through imperfect base pairing with the miRNA and most commonly results in translational inhibition or destabilization of the target mRNA. The RefSeq represents the predicted microRNA stem-loop. [provided by RefSeq, Sep 2009] (NCBI Entrez Gene Database, 693195)

Genes (240):
RPS6KA5, AK3, OGN, MTRF1L, ANKRD20A1, ANKRD20A4P, GJA3, USP33, CIPC, GNG7, GABPB2, GTPBP4, BTN3A1, NUMBL, DET1, ANKRD20A2P, DYNLT3, SPATA13, CFAP68, COLGALT2, CDH23, KCNG4, IYD, PDE11A, CFAP298,
KIF1B, ANKRD20A3P, SLBP, PABPN1, KCNC1, HIBADH, ZHX2, NLRP3, BCL2L2-PABPN1, GALK2, NUP210, MBOAT7, SMCO3, GTF3C3, ODF2, GNE, BTN3A2, PRF1, NECTIN4, PFAS, UGDH, HACD4, PCMTD1, PIGM, ARPC5,
RNMT, ADPRH, AP1S2, BLOC1S5, SPATA18, DSP, IL15, ARHGEF12, MSN, NEDD1, TBR1, SHISA5, RIMKLA, GPCPD1, RSAD2, TJP2, PUM1, MRPL35, CDH6, SLC37A2, GPR52, ACER3, OAS3, DCN, SLITRK2,
RPS24, ONECUT1, CEACAM6, MYEOV, MCTP2, ACE2, ATG5, GABRE, SERAC1, ZNF215, CPXM1, RASGEF1B, RBPMS, ZNF175, CTBS, GOLGA6D, DNAL1, GOLGA6C, GOLGA6B, BBS10, SNRPGP15, GOLGA6A, ZFP90, KRABD5, ZNF281,
ZNF264, PDE6A, S100PBP, UBTD2, NBPF14, NBPF15, SYT10, GOLGA6L10, TEFM, NBPF3, ST3GAL5, STAT5B, GOLGA6L9, FANCM, FANCC, APH1B, RAB18, MAPK9, PAPSS2, HSDL2, PITPNM3, STOM, GBP7, THAP10, BNIP2,
PTHLH, LZTFL1, AIPL1, NAMPT, SDAD1, PI4K2B, DGKB, NKTR, FRG2, LPXN, FRG2C, TMBIM1, IFIT5, PON1, MAGI2, AANAT, CAPN6, RNF213, ZSWIM1, KITLG, NFATC4, CHMP5, HMX2, HACE1, HINFP,
PEDS1-UBE2V1, TET2, UBE2V1, LRRC2, CENPA, MARVELD1, RGR, TSFM, PLSCR1, LEKR1, AQP9, KIAA0825, FAM50B, MPLKIP, CCDC14, TMEM209, GCC1, CAVIN2, RIF1, FGFR1, MN1, CASP2, JKAMP, DLAT, SERTAD4,
AGK, MARCHF1, LIX1L, HHAT, TIGAR, ZBED1, INHBC, NFE2L2, PAPLN, UBE2B, UTP11, NUCB2, CYBRD1, F3, WDR72, SH3TC2, ZFP2, SRGAP1, DPPA3, RET, RBL1, TRPC3, SLC2A2, E2F7, SCIN,
BICRAL, EEF2K, FBXO33, CALU, PPP2R2C, MLANA, ASB11, ESYT2, COMMD9, THUMPD1, RBP4, BTRC, DPH6, SNX20, ZIK1, PABPC5, FGF12, TRPC6, VPS36, ELK3, MAP7D2, PTGER3, CUL4A, SCEL, UHMK1,
LRAT, CLEC1A, VMA22, ADD3, SLC38A4, ALKBH8, PLA2G4C, NDC1, NSG1, CDK2, PPP6R1, NBPF11, FBXO22, POLE4, KRT1

Link: http://www.targetscan.org/cgi-bin/targetscan/vert_70/targetscan.cgi?mirg=hsa-miR-610
